Large_Intestine-large intestine goblet cell
Homo sapiens, Harmonizome dataset Tabula Sapiens Gene-Cell Associations

large intestine goblet cell from large intestine associated with CL_1000320 (Tabula Sapiens)

Set type: cell type
Association: gene-cell type associations by differential expression of gene across cell types
Measurement: gene expression by RNA-seq

Genes (100):
REP15, TFF3, BEST2, ZG16, HEPACAM2, TPSG1, FCGBP, ST6GALNAC1, CAPN9, WNK4, TBX10, KLK15, ENTPD8, FER1L6, DISP2, MUC2, GALNT8, ATOH1, ANO7, SYTL2, IL37, B4GALNT2, CATSPERG, LYPD8, RETNLB,
ST6GALNAC6, ERN2, NEURL1, SACK1E, SMIM33, BCAS1, GALNT5, GALNT12, SPIRE2, TFF1, NR3C2, SPECC1, FRYL, CSRNP2, FSIP2, CEACAM5, SATB2, GSDMB, ATP2C2, MUC4, ANKRD18A, HLA-G, NPIPB15, GIPR, PRR5L,
FOXA3, CCDC14, BCL2L14, L1TD1, LAMC2, SMPD3, DOC2A, DHRS9, MYO15B, MUC13, P2RY4, AGR2, SLC6A7, SLC26A6, LLGL2, DLL4, DSCAML1, HSD11B2, CAPN8, ALG1L2, NEDD4L, LRRC31, TMEM44, SCNN1A, CYP3A5,
CFAP44, GPA33, LGALS9C, CCSER1, ABCC3, STARD5, STARD10, EPHA10, LRRC66, TMEM236, KCNV1, MCTP2, CLDN3, ARHGEF16, ANO9, CHRNA5, PDE9A, CDK11A, MYO7B, RHCE, STX19, SGSM1, DNTTIP1, AIFM3, PADI2
